HOPS complex
Rattus norvegicus, Gene Ontology annotations

A multimeric protein complex that associates with the vacuolar membrane, late endosomal (multivesicular body) and lysosomal membranes. HOPS is a tethering complex involved in vesicle fusion.

Identifier: GO:0030897
Parent terms: is a membrane protein complex; is a vesicle tethering complex
Child terms with annotated genes: vacuolar HOPS complex (2)
Aspect: cellular component
Evidence codes: IBA biological aspect of ancestor; IEA electronic annotation; ISO sequence orthology

Genes annotated directly (5):
- Hook3 (hook microtubule-tethering protein 3): colocalizes with, IEA | part of, ISO
- Stx17 (syntaxin 17): colocalizes with, IEA | part of, ISO
- Vps41 (VPS41 subunit of HOPS complex): part of, IEA; ISO
- Vps11 (VPS11 core subunit of CORVET and HOPS complexes): part of, IBA; IEA; ISO
- Vps18 (VPS18 core subunit of CORVET and HOPS complexes): part of, IBA; IEA; ISO

Genes annotated directly: part of, ISO (7):
Aktip, Hook1, Hook2, Vps16, Vps33a, Vps33b, Vps39

Shown not to apply (2):
- Vipas39 (VPS33B interacting protein, apical-basolateral polarity regulator, spe-39 homolog): part of, ISO
- Vps33b : part of, ISO
